Gene list: MALME3M
Species: Homo sapiens
Database: Harmonizome dataset DepMap CRISPR Gene Dependency
Link: https://depmap.org/portal/cell_line/ACH-000477
Set type: cell line
Association: gene-cell line associations by sensitivity of cell line to gene knockdown
Measurement: relative cell proliferation

Genes (1245):
EN2 SLC35E4 CEP20 EFCAB7 CRY1 ITGBL1 ABCB6 TRPV3 TMF1 GALNT13 CDK19 ARL6IP5 CDNF TTLL2 DUSP6 RGS5 LRRFIP1 BTC NEDD9 RGS4 LHFPL6 SLC15A4 ANKRD10 SNX31 THSD7A
PPIL6 TSPYL1 ZNF565 TSNAX MRI1 DTX4 SLC22A1 SKIDA1 ZNRF1 GPR4 TMEM200A OR9Q1 CPN1 COL18A1 TMEM65 HIF3A SMIM10 CGRRF1 FRMPD4 EDARADD DTWD2 DOP1B CSNK1A1L TPP1 LIPC
GHR SLC24A5 CA5B VPS13B KNG1 SSTR5 CDYL2 SHC4 SIGLEC6 RSPRY1 DIPK1C SLC2A14 SECISBP2L SLC25A4 LEF1 ANKRD37 XCL2 TMEM176B OR11L1 COL6A3 LRRC40 MAP6D1 ILRUN HTR5A PCMT1
CETN1 ZBTB49 ZNF45 BLMH TMC7 TAAR6 OGFOD2 TIAM2 DLX1 FSCN3 ALDH5A1 SPMIP5 ZFP62 TNFRSF11A REG4 NUDT16 PDGFRL PHKB ZNF286A N4BP2L1 WNT16 SEMA7A DLX4 ACAN MGST2
MRGPRX2 MITF ATRAID ANGPTL7 EPB41L3 LIN7B ZNF550 CD6 TRIM56 ID4 TMEM259 LDLRAD3 LMOD3 PCDHA9 FBXO28 KLK4 FCRL2 HSPB3 FOXC1 IFNW1 CLDN11 GPR135 NFATC2 SLC71A2 IGFL2
PIF1 EPHA5 PHETA2 SDS ABCC11 CDS1 SEZ6L2 NALCN CACNA2D3 PIM3 FKTN FAM110D TAFA3 SYTL4 KLRG1 ZNF343 ITGA9 STARD3NL PNLIPRP1 TEX36 GON7 TGIF2LX IGF1 FHIP1B MAPK6
SLC43A1 CHRDL1 PPP2CB NOG OBSL1 BCKDK ABCC12 PLK5 SLC38A4 PMP22 SAC3D1 TTLL1 UBXN1 HLA-DQB1 CD33 ZNF467 FAM184A LDHAL6A MUC15 UBQLN1 NAXD MAP2K2 SLC16A8 ZNF783 SMIM11
HS6ST2 TRIM31 MAP1LC3C FAM180A FBP1 WASF3 C1orf94 MRAS GRM4 PARP2 ADCY9 PRTFDC1 SLC35A4 AHSG OPN1LW TRABD2A PNKD ABHD1 ERBB4 PCOLCE ALOX12 GORASP2 FMO2 ATP1B2 FILIP1
TRIB2 CCDC117 GABARAPL2 CAMK1 ERCC6L2 TREX2 MFSD8 SAXO5 CDKN2D BCKDHB SLC1A7 LNPEP CCNA1 PCSK2 ADM2 FRZB TBC1D26 ENKD1 IDNK UBE2E2 RASA2 SLC13A4 KLHDC10 C2CD4A DENND2B
MED13L ZNF234 PHKG2 NPPC PAAF1 PNPLA6 HVCN1 GOLGA2 CDK15 CFL2 SMAD9 STMN3 ANGPTL6 XPO4 DUSP4 GORASP1 CCS PPTC7 OR14C36 NLGN3 TOMM5 CACNA1F PDXP IER5L ACTG2
COX6A2 XKR4 KRT40 CMC2 TMPRSS15 TSN AKT3 TRAPPC14 SFTPC SYCE1L CPA2 MECP2 PCDH12 PILRA MXRA8 DHRS2 CACNB1 OR1L6 SMYD4 VCF1 ZIC4 RASSF1 PRM1 DUSP8 FLNB
SP140L TDRP CDR2L MAIP1 ZCCHC10 ROS1 EOGT DTX3L FBN3 MSANTD1 HLF DEFB127 MMRN2 KRTAP3-3 SCYL3 SNX22 NLRP6 SIM1 SLC26A6 TPM1 AQP3 FKBP3 VEGFB OR6B3 MARCHF3
P4HA1 TAS2R9 RXFP3 TP53INP1 ACP4 NR1I2 ZNF488 KRT38 DAPK1 DUOX2 ZFHX3 UBFD1 PIAS2 SNCB CFAP43 COL3A1 THY1 LRP3 TMUB1 RAG2 SUSD3 SPINK7 KIAA1614 CASKIN2 ZNF557
HECW1 RIN1 GARIN5A KLRC2 TRPM2 PKNOX1 CRTC3 NOL3 TUBA3C MAGED2 INPPL1 CYTH2 C3orf22 ZNF746 C1orf174 PLK3 LARP6 TACSTD2 OR2V1 PRKAB1 FERD3L ABCA12 B4GALT5 HCRT TXNL1
F10 PRR4 RNF144A RGS1 SEMG2 SMPDL3A TTC19 CEACAM3 MSN KLHL26 TNFRSF10A PVRIG TFAP2C CABCOCO1 CFAP95 TNRC18 ATG4D PKD1L1 CDK5R1 FAM133A LRRC74A FAM107A SOX8 IRF4 BIRC7
MTMR6 ERICH4 SAMD13 DACT3 EVI5L TMEM132A ACRBP GTF2H5 PTCHD1 TMPRSS3 VIPAS39 CCDC170 CEACAM16 BRAF TBR1 HOXA11 FRMD6 SLIT3 LILRB4 UCP2 TFAP2A SERTAD4 ZNF680 GAS1 CCDC42
MAP7 SPINK1 L3HYPDH ERLEC1 MNDA SLC19A3 ZNF669 CALD1 L3MBTL4 AEBP2 KANSL1L IFNLR1 PCDHGA5 TNNI2 ACOT2 TBATA TCEANC ACYP1 SPACDR FKBP7 STBD1 SLAIN2 IGFL3 SLC2A3 MAP2K1
CCDC22 DHRS4 GGACT TIMP3 GSG1L PRKACB MICALL1 ARHGEF10 CPLANE1 CFAP44 FAM174C KRT14 RTL5 CNDP2 GADD45G NOL4L FBXO15 TRIM36 TMEM25 TRIM3 MROH7 DAZAP2 OAS3 LRRC27 TESMIN
CTDSPL2 TRPA1 GFOD1 PRR14 CORO2A RFX3 TMPRSS13 PER3 MUS81 OR2AG1 ABLIM1 SPATA2 KIR3DL1 ZFP90 OSM PAFAH1B3 KCNK12 LUZP2 LMO1 SLC10A6 OLIG2 SIRT1 AKR7A3 KCNMB4 ISLR2
SLC12A5 MT1HL1 KLHL35 CD300LD DDAH1 P2RX4 FGFRL1 CAMTA1 HR ZFP42 CLEC4E C1orf74 DNPEP CPB2 TMEM132B SKOR1 GLDN TREX1 EEF1A2 DUSP5 MOG ZSCAN9 ASIC3 ZNF630 SPRR4
KLHL1 TEKT5 GLB1L PNLIP RALY ENTPD4 TIMD4 YPEL4 TRPM8 CHDH CCR6 GIMAP8 RAX CLDN10 KLF11 OR2T6 TPSAB1 SLC15A1 DSC3 ZNF500 CD8A GAD1 ROBO2 DYNLT2B ADAMTS20
KRTAP19-7 GUCY1A1 RPTN DLGAP2 TMEM160 MAPK4 FAM24A BIRC2 BMPR1B SERPINA7 KIF3A OR1J4 FASLG TMEM72 SCRN3 SOX10 KLRC4 TNN VIPR2 NT5C1B SLFN11 ARL4C TAGLN PRNP OR6K2
RTN4RL2 RNF215 KLHL4 OR4C11 BCL9 B3GAT1 TMPRSS11E SGSM2 SELENOH GAS2L1 TAS2R10 ECE1 SETX ZNF764 ELOA ITGA7 PPARA DYNLT3 ZNF549 CYP26A1 DNAJC24 CC2D1B PPP4R4 KRTAP1-5 ZNF729
RIN3 ASF1B ADM5 CUL4B NLGN4X HSD17B13 TRPC4 MAPK1 SPRY1 GSTCD RPGRIP1L MAPK8 OR1C1 LOXL1 WFDC1 HPD CLSTN2 SELENOS GALNT7 NFKBID MMP21 OAZ1 BEST2 COMMD3 OAF
CASR CLTB NFE2 P2RY12 PIN1 GALR2 SOCS7 H1-1 OAS1 BSND BAIAP2L2 FLNC OR1L4 ACBD3 PACRG EDEM1 HEMGN MSLN ANXA13 UPK3A PRKG1 CATSPER4 CISH ANKRD13C PPME1
PPP5C TNFRSF11B TNFRSF17 ADORA2B NKIRAS1 BAG2 BNIPL QSOX1 HOXA4 LAMTOR5 FBXL17 PRRC2C TMEM232 ESM1 METTL21A CGGBP1 ZMYM2 MAP3K7 ACD STK35 KRTAP1-1 RHO OR9G1 CLPP OR52L1
SUN3 KRTAP5-10 KLF6 ZNF607 PRKAR2B CCHCR1 SLC8A2 SLC25A18 LY96 OTOS IGFBP7 BDH1 SDC2 SORBS3 MOSPD2 SPACA9 MYPOP MBNL1 SLAIN1 DIO3 CORO1C ALK PAX2 TRIM32 SLC23A2
ITSN1 COL23A1 ITM2B FAM229A EOMES ALDH1L1 DEPDC7 SCARF1 SLC66A3 TAS1R3 MYOM1 GCH1 SPESP1 AIMP2 CTIF ARPC5 NID2 CLEC4A ZSCAN16 NPB RAB5IF C19orf33 TMEM43 LUZP1 OR2T12
FASTKD3 CBX5 ADGRF4 FAM162A ORM2 F13B FAM53A PPP2R2B APOLD1 IVNS1ABP ZBTB8B ZMYND15 GJD3 THAP7 GAS7 DACH1 MBOAT1 SRXN1 F8 BABAM1 HOXB4 NAGLU OR2D3 PLIN4 LMBRD2
COL9A3 ALPK1 MATN1 TAF11 CPE BICD2 WASF2 UCN3 MTCP1 CLEC3A HOXB5 CYB5R4 RBMS1 PLB1 DIP2A OR56A1 HMGCS2 C22orf42 CHN1 CELA3A SNAI2 DSG1 MAP4K3 PYCR2 NRN1
AGTR2 SH3BGRL ELL3 NEMF CCNL2 OPRM1 ZDHHC24 PTPRU TRIM6 FIGLA TMEM202 KRT82 WSCD2 OR52B2 DNAAF2 FZD2 ZAP70 WFIKKN1 NKX2-8 EPYC RAB22A EIF1B MSH6 PHLDB3 CYBA
ADGRD1 MYO5A PSTPIP1 COMMD7 GLIPR1L1 SAXO6 ZNF35 IL1A CSNK1G3 CPA4 H2AC25 ADAMTS9 C7orf33 HINT2 TAF4 MAPKAPK5 ZNF532 OR5I1 CNNM1 HTR1F KASH5 ZNF585A EMCN ABL2 ASTN1
POM121L2 COL5A2 KRTAP24-1 IL13 EXOG FLRT1 IFNAR2 VWC2 RCOR1 EIF4G3 C3 EID2B RNF135 KCNG3 ODF4 CC2D2A ENG ETFBKMT GAP43 CABS1 MARVELD3 JPH4 HTRA4 SLC8A1 SPACA4
DOK6 COP1 NDRG1 CYP2E1 WASHC3 KLC3 FBXO40 TRAF3IP2 NHERF1 RNASE11 AP3B2 ANKS1B BCL7B PHLDB2 LAMP1 IGIP H3C3 UEVLD TSPAN9 HMGCLL1 AP1AR ZRANB3 KREMEN1 ERVFRD-1 NCK1
H4C13 ZDHHC4 OXGR1 TEX35 PTPRF UBXN6 FAR2 STARD3 MAGEE1 NR0B2 AGPS SLC2A4RG SPATA25 RMND5A GPR150 GPX8 GSX1 GARIN1A FAM81A FAM193A TMEM71 SREK1 BEND5 ZNF682 CASK
ZNF474 CDC50B GOLM1 DUSP3 ADPRM FOXM1 PRR22 CELA2B FITM1 MAML3 SMOC2 C1QTNF1 MEX3A TAL1 SMIM2 OR2C1 SLC17A4 ZCCHC12 KLHL18 CUL4A TTLL11 TMC5 PEAK3 DGKA TPRG1L
APH1A SVOPL MED23 NR6A1 MYO5B WASHC5 KDM1A C5 TYRO3 MMAB CTRC PCDHGA3 TMPRSS11A GLRA3 BZW2 NPR1 SLC4A9 MARCHF10 PLCD1 FEM1B KCNAB3 MB BCORL1 C5orf52 FAM89B
PPM1D RRAD CCN5 IL12RB2 WDPCP EPHA4 MLKL VXN SLC16A6 TBC1D24 OR8K5 AKIP1 SSX2IP CYP2J2 DDIT4L LYVE1 DDI2 AUNIP KRTAP29-1 ARL6IP1 ACP2 DNAJC30 STAB2 IDO1 TMEFF2
ETNK2 NPY1R ACP7 ZEB2 ZNF580 AIP ACBD5 COMMD6 LTBP2 PPP6R3 CEACAM7 CD276 NAF1 KAT7 PSME1 A2ML1 PPM1G CEP131 KATNIP ATP2C2 RECQL PALB2 ATP10D RAB21 METTL13
PTP4A1 GPATCH8 HMCN1 ADGRE5 SNTB1 INSC SH3GL3 PRSS57 GIN1 UGT1A4 OR10Z1 BOD1 ZNF248 CTSD MAOB LCMT1 GLOD4 KRTAP19-6 SOX9 ENTPD1 IGFBPL1 ARFGEF1 DST EEF1D RASA4B
HLCS SSTR2 ARHGEF40 PHPT1 PPP2R2A TSPAN13 SSX5 NHLRC4 CEMIP LAMP2 ZMYND8 CAMSAP3 PCDH18 DIAPH3 NPEPL1 LSMEM1 TMC1 PI15 ST7 HAGH PNPLA3 NR2E1 TTC12 TRIM63 HTR1D
DEFB115 PHGDH SPANXB1 KIR2DL3 CCNJL PSMD9 CHRDL2 TMX3 FAM114A1 MYH3 GP1BA SLC34A1 ABL1 SLC9A7 URGCP ITIH6 PTPRG TDRKH PAK5 DCK PXN ZNF780B SPRYD7 GMPR2 PLEKHA8
MAPRE1 AGRP ADAD2 TMEM59L ZNF334 DUSP26 PTGES SLC38A2 CALCA HOXD8 ERG28 EVA1B EYA3 SLC5A2 GCAT DGCR6L OR10A7 PADI3 PNMA1 DYNLRB2 PCSK9 TMEM140 TWSG1 SPAG16 TMSB15A
IGFBP5 NIPA2 SPMIP3 PACSIN1 MS4A14 ZSWIM2 ATG4C NOAZFP FAH CLCN2 ZDHHC11 MAP7D2 SIGMAR1 RPL3L COMMD8 STARD6 TMEFF1 BCAT2 MCF2 SLC46A3 SPTA1 C11orf91 AIFM3 UGCG VCAN
GLYAT C3orf80 CST5 MLLT6 ADRB2 SULT6B1 SLC10A4 OTULIN ETV2 OR1N2 USP38 P2RY11 NANOS2 DOCK11 SCGB3A1 SOBP NAA30 OR13A1 MCIDAS KEAP1 PLN NXPH1 IL4R PYGM HNRNPA1L2
HLA-B BAG5 ECI2 PDS5A MBTD1 IPO4 ZXDC ZNF443 MAB21L1 SOX6 SOST NCF1 ECI1 PCYT2 SUCLG2 PRR27 GAS2 STK32C TIPRL BTBD17 CNIH4 TMEM92 C6orf89 BBS12 CPT2
APEX1 SPMAP2 EPB41 CHD5 DUSP18 HTR3B KIFC2 PARP12 ZMIZ2 RBM41 HSPH1 TAFA1 SUGCT TAC4 AKNA PPP6C C1QL1 KRT28 PLEKHG5 C8orf33 ISG20 IGLL1 PLD1 CCDC180 TAF3
ZNF438 ULK3 LEPROT UBAP1L KRT80 GLYATL3 SNAP29 RHBDF1 PMFBP1 PJA1 CZIB PDE5A OASL NGLY1 FAM117A KRT20 ABHD3 DMPK PPP2R5B PPP2R5C KRTAP4-9 PSPC1 DENND1B AMTN ANTKMT
BAX IL22 TNFSF8 PSD2 SIGLEC11 ZC3HC1 SLCO4C1 SHISAL2A ACTR3C BGN TDRD5 UBD NEK7 TMEM167B USH1C GRM6 NOTUM LRBA RAVER1 NIPBL EEF1AKMT3 MVB12A KMT2C DTNA LRRC36
ATXN2 OR1N1 RAB23 PCDHGA6 CRYGC PCDHB1 KIF26B ZNF562 TAMALIN NADK VEZF1 KIF12 PCSK5 PPM1J ARSH BATF2 CIC ADI1 IFI6 RPL10L
